# bicellular tight junction

Organism: Danio rerio
Source: Gene Ontology annotations
Aspect: cellular component
Evidence codes: IBA biological aspect of ancestor; IDA direct assay; IEA electronic annotation; ISS sequence or structural similarity

An occluding cell-cell junction that is composed of a branching network of sealing strands that completely encircles the apical end of each cell in an epithelial sheet; the outer leaflets of the two interacting plasma membranes are seen to be tightly apposed where sealing strands are present. Each sealing strand is composed of a long row of transmembrane adhesion proteins embedded in each of the two interacting plasma membranes.

Genes annotated directly (7):
- popdc1 (popeye domain cAMP effector 1): is active in, IBA | located in, ISS; IEA
- cldn15lb (claudin 15-like b): is active in, IBA | located in, IDA PMID:22020048; IEA
- cldnd (claudin d): is active in, IBA | located in, IEA; ISS (part of bile canaliculus; part of liver)
- rab13 (RAB13, member RAS oncogene family): located in, ISS; IEA
- tjp3 (tight junction protein 3): is active in, IBA | located in, IDA PMID:18275946
- cxadr (CXADR cell adhesion molecule): is active in, IBA | located in, IDA PMID:18062954; IEA
- cldng (claudin g): is active in, IBA | located in, IEA; ISS (part of bile canaliculus; part of liver)

Genes annotated directly: is active in, IBA | located in, IEA (28):
- cldn10b (claudin 10b)
- cldn7a (claudin 7a)
- cldn19 (claudin 19)
- cldn23.1 (claudin 23.1)
- marveld2a (MARVEL domain containing 2a)
- frmd4a (FERM domain containing 4A)
- cldn34a (claudin 34a)
- marveld2b (MARVEL domain containing 2b)
- cldn5b (claudin 5b)
- cldnj (claudin j)
- cldnf (claudin f)
- cldn31 (claudin 31)
- cldn5c
- oclnb (occludin b)
- cldn28 (claudin 28)
- cldn15la (claudin 15-like a)
- cldn10d (claudin 10d)
- cldn26 (claudin 26)
- cldn23.2 (claudin 23.2)
- oclna (occludin a)
- cldn7b (claudin 7b)
- cgnb (cingulin b)
- patj (PATJ crumbs cell polarity complex component)
- cldna (claudin a)
- cldn2 (claudin 2)
- frmd4ba (FERM domain containing 4Ba)
- frmd4bb (FERM domain containing 4Bb)
- tjp2a (tight junction protein 2a (zona occludens 2))

Genes annotated directly: located in, IEA (41):
- cldn10l2 (claudin 10-like 2)
- tjp2b (tight junction protein 2b (zona occludens 2))
- lin7a (lin-7 cell polarity scaffold A)
- pals1a (protein associated with LIN7 1, MAGUK p55 family member a)
- magi1b (membrane associated guanylate kinase, WW and PDZ domain containing 1b)
- vaspb (vasodilator stimulated phosphoprotein b)
- jam3b (junctional adhesion molecule 3b)
- pard3aa (par-3 family cell polarity regulator alpha, a)
- arhgef2a (Rho/Rac guanine nucleotide exchange factor 2a)
- lsr (lipolysis stimulated lipoprotein receptor)
- lin7b (lin-7 cell polarity scaffold B)
- arhgap17a (Rho GTPase activating protein 17a)
- tjp1b (tight junction protein 1b)
- f11r.1 (F11 receptor, tandem duplicate 1)
- jam3a (junctional adhesion molecule 3a)
- cldn18 (claudin 18)
- tjp1a (tight junction protein 1a)
- vapal (VAMP (vesicle-associated membrane protein)-associated protein A, like)
- ocln1 (occludin1)
- magi3b (membrane associated guanylate kinase, WW and PDZ domain containing 3b)
- tbcd (tubulin folding cofactor D)
- si:dkey-92j12.5 (si:dkey-92j12.5)
- pals1b (protein associated with LIN7 1, MAGUK p55 family member b)
- ccdc85cb (coiled-coil domain containing 85C, b)
- mpp7a (MAGUK p55 scaffold protein 7a)
- cldn35 (claudin 35)
- cgna (cingulin a)
- magi2b (membrane associated guanylate kinase, WW and PDZ domain containing 2b)
- yap1 (Yes1 associated transcriptional regulator)
- magi1a (membrane associated guanylate kinase, WW and PDZ domain containing 1a)
- ccdc85ca (coiled-coil domain containing 85C, a)
- wnk4b (WNK lysine deficient protein kinase 4b)
- si:ch73-61d6.3 (si:ch73-61d6.3)
- magi3a (membrane associated guanylate kinase, WW and PDZ domain containing 3a)
- cldn23l (claudin 23-like)
- arhgap17b (Rho GTPase activating protein 17b)
- cldn10e (claudin 10e)
- pard3ab (par-3 family cell polarity regulator alpha, b)
- cldn20 (claudin 20)
- vapa (VAMP (vesicle-associated membrane protein)-associated protein A)
- pard3bb (par-3 family cell polarity regulator beta b)

Genes annotated directly: is active in, IBA (7):
- amotl2b (angiomotin like 2b)
- amot (angiomotin)
- si:ch211-250n8.1 (si:ch211-250n8.1)
- amotl1 (angiomotin like 1)
- cdh5 (cadherin 5)
- amotl2a (angiomotin like 2a)
- popdc2 (popeye domain cAMP effector 2)

Identifier: GO:0005923
Synonyms: zonula occludens
Parent terms: is a tight junction; part of apical junction complex
